microRNA set: type 1 angiotensin receptor binding (GO:0031702)
Species: Mus musculus
Database: miEAA, GO Annotations indirect mature

microRNAs (9):
mmu-miR-15a-5p, mmu-miR-181a-5p, mmu-miR-1894-5p, mmu-miR-301b-3p, mmu-miR-3473d, mmu-miR-362-5p, mmu-miR-375-3p, mmu-miR-505-5p, mmu-miR-674-5p
